# fucosidase activity

Organism: Dictyostelium discoideum
Source: Gene Ontology annotations
Aspect: molecular function
Evidence codes: IEA electronic annotation

Catalysis of the hydrolysis of fucosyl compounds, substances containing a group derived from a cyclic form of fucose or a fucose derivative.

Genes annotated directly (2):
- alfA (hypothetical protein): enables, IEA
- DDB_G0276661 (hypothetical protein): enables, IEA

Identifier: GO:0015928
Parent terms: is a hydrolase activity, hydrolyzing O-glycosyl compounds
Child terms with annotated genes: alpha-L-fucosidase activity (2)
